Set: PMC7539315 F5
Species: Homo sapiens
Database: Enrichr library PFOCR Pathways 2023
Study: PMC7539315
Set type: genes read from a pathway figure of a published paper
Resource: https://pfocr.wikipathways.org/

Genes (12):
CP, GFAP, GSS, LPCAT3, MAK, NCOA4, PCBP2, PRNP, STAM, STEAP3, TF, TRF
